# Congenital adrenal hypoplasia

Organism: Homo sapiens
Source: Human Phenotype Ontology gene annotations

A type of adrenal hypoplasia with congenital onset.

Genes with this phenotype in their diseases (3):
- LMNA (lamin A/C): Restrictive dermopathy (ORPHA:1662, occasional)
- POLE (DNA polymerase epsilon, catalytic subunit): intrauterine growth retardation, metaphyseal dysplasia, adrenal hypoplasia congenita, genital anomalies, and immunodeficiency (OMIM:618336, 12/15)
- ZMPSTE24 (zinc metallopeptidase STE24): Restrictive dermopathy (ORPHA:1662, occasional)

Identifier: HP:0008244
Synonyms: Congenital adrenal gland hypoplasia
Parent terms: is a Adrenal hypoplasia
